Cell type: Smooth muscle cell, Ascending aorta
Species: Mus musculus
Database: CellMarker 2.0
Cell Ontology: CL:0000192
Papers: Atheroprotective roles of smooth muscle cell phenotypic modulation and the TCF21 disease gene as revealed by single-cell analysis. Nature medicine 2019 (PMID 31359001) | CARMN Is an Evolutionarily Conserved Smooth Muscle Cell-Specific LncRNA That Maintains Contractile Phenotype by Binding Myocardin. Circulation 2021 (PMID 34694145)
Tissue: Ascending aorta
Condition: normal

Marker genes (4):
- Cnn1 (calponin 1): experiment (PMID 31359001)
- Lgals3 (lectin, galactose binding, soluble 3): experiment (PMID 31359001)
- Myh11 (myosin, heavy polypeptide 11, smooth muscle): experiment (PMID 34694145)
- Tagln (transgelin): experiment (PMID 31359001)
